GO term: thyroxine 5-deiodinase activity
Species: Homo sapiens
Database: Gene Ontology annotations
Description: Catalysis of the reaction: 3,3',5'-triiodo-L-thyronine + iodide + acceptor + H+ = L-thyroxine + acceptor-H2.
Identifier: GO:0033798
Synonyms: inner ring-deiodinating pathway
Parent terms: is a oxidoreductase activity, acting on X-H and Y-H to form an X-Y bond
Aspect: molecular function
Evidence codes: IDA direct assay; IEA electronic annotation

Genes annotated directly (3):
- DIO1 (iodothyronine deiodinase 1): enables, IDA PMID:32718224; IEA
- DIO2 (iodothyronine deiodinase 2): enables, IDA PMID:18566113
- DIO3 (iodothyronine deiodinase 3): enables, IDA PMID:12746313; IDA PMID:18566113; IEA
